# salmonellosis

Organism: Mus musculus
Source: Rat Genome Database disease ontology annotations
Evidence codes: IMP mutant phenotype; ISO sequence orthology

A primary bacterial infectious disease caused by the bacteria of the genus Salmonella. It has symptoms diarrhea, fever, vomiting, and abdominal cramps 12 to 72 hours after infection. In most cases, the illness lasts four to seven days, and most people recover without treatment.

Genes annotated directly (2):
- Coq7 (demethyl-Q 7): susceptibility, IMP PMID:23166727
- Il12b (interleukin 12b): susceptibility, ISO PMID:9854038

Further genes annotated to more specific terms (16):
- Adar (adenosine deaminase, RNA-specific)
- Ahr (aryl-hydrocarbon receptor)
- Aicda (activation-induced cytidine deaminase)
- Ank1 (ankyrin 1, erythroid)
- Cftr (CF transmembrane conductance regulator)
- Cxcl15 (C-X-C motif chemokine ligand 15)
- H2-Ab1 (histocompatibility 2, class II antigen A, beta 1)
- H2-Eb1 (histocompatibility 2, class II antigen E beta)
- Hamp (hepcidin antimicrobial peptide)
- Ido1 (indoleamine 2,3-dioxygenase 1)
- Ifng (interferon gamma)
- Lta (lymphotoxin A)
- Slc11a1 (solute carrier family 11 (proton-coupled divalent metal ion transporters), member 1)
- Tlr2 (toll-like receptor 2)
- Tlr5 (toll-like receptor 5)
- Tnf (tumor necrosis factor)

Identifier: DOID:0060859
Synonyms: salmonella infection; salmonella infections
Parent terms: is a primary bacterial infectious disease; is a Enterobacteriaceae Infections
Child terms with annotated genes: typhoid fever (6); Salmonella Infections, Animal (10)
